Organism: Homo sapiens
Source: Human Phenotype Ontology gene annotations

Genes with this phenotype in their diseases (1):
- AASS (aminoadipate-semialdehyde synthase): Hyperlysinemia (ORPHA:2203, frequent); hyperlysinemia (OMIM:238700, 1/1)

Phenotype: Decreased CSF arginine concentration
Abnormally decreased levels of arginine in cerebrospinal fluid.
Identifier: HP:0500204
Synonyms: Low arginine levels in cerebrospinal fluid
Parent terms: is a Abnormal CSF arginine concentration
